Paraneoplastic cerebellar degeneration
Homo sapiens, Enrichr library Rare Diseases GeneRIF Gene Lists

Set type: genes associated with a disease
Resource: https://www.ncbi.nlm.nih.gov/gene/about-generif

Genes (12):
- CST3 (cystatin C)
- CALB1 (calbindin 1)
- TPT1 (tumor protein, translationally-controlled 1)
- CD59 (CD59 molecule (CD59 blood group))
- ERBB2 (erb-b2 receptor tyrosine kinase 2)
- MAZ (MYC associated zinc finger protein)
- EGLN2 (egl-9 family hypoxia inducible factor 2)
- CDR2L (cerebellar degeneration related protein 2 like)
- CACNA1A (calcium voltage-gated channel subunit alpha1 A)
- HRH4 (histamine receptor H4)
- SOX1 (SRY-box transcription factor 1)
- CDR2 (cerebellar degeneration related protein 2)
